otofacial neurodevelopmental syndrome
Homo sapiens, GenCC gene-disease validity submissions

Identifier: MONDO:0975705

Genes (1):
- ZSCAN10 (zinc finger and SCAN domain containing 10): moderate (autosomal recessive, Ambry Genetics); strong (autosomal recessive, PanelApp Australia) PMID:38386308
